Organism: Homo sapiens
Source: Harmonizome dataset Pathway Commons Protein-Protein Interactions
Set type: interacting protein
Association: protein-protein associations from low-throughput or high-throughput protein-protein interaction data
Measurement: association by data aggregation

Genes (472):
AARS2 AASS ABCB7 ABHD10 ACAD9 ACADVL ACOT9 AFG3L2 AGK AIFM1 ALDH18A1 ALDH1B1 ALDH1L2 ALDH2 ALYREF ANXA1 AP2M1 ASPH ATAD3A ATAD3B ATP5F1A ATP5F1B ATP5F1C ATP5MG ATP5PB
ATP5PD BLOC1S5 BRSK2 BYSL C19orf53 C1QBP CAPRIN1 CCDC59 CDC37 CDC45 CDC5L CELF1 CENPV CEP78 CHCHD1 CHEK1 CIRBP CLPB CLPX CMAS CNBP COQ8A COX11 COX4I1 CPSF6
CPSF7 CPT2 CRNN CSTF2 CTNND1 CUL3 DAP3 DBT DDX1 DDX17 DDX18 DDX21 DDX28 DDX3X DDX5 DDX6 DHX30 DHX9 DIP2B DLD DNAJA3 DNAJC9 DUS3L ECH1 ECI1
EFTUD2 EIF2AK2 EIF2S1 EIF2S2 EIF2S3 EIF4B ELAVL1 EMILIN3 ENPP1 EPDR1 EPPK1 ERAL1 ERC1 ERI1 ERLIN2 ESRP2 ETFA EWSR1 FARS2 FASTKD1 FASTKD2 FBL FLAD1 FUBP1 FUBP3
FUS G3BP1 G3BP2 GADD45GIP1 GBF1 GLDC GLG1 GLUD1 GPC4 GRB7 GRPEL1 GRSF1 GRWD1 GTF3C1 GTF3C3 GTPBP10 H1-0 H1-10 H4C6 HACD3 HADHA HADHB HARS2 HDHD5 HDLBP
HEXIM1 HK1 HLA-H HNRNPA0 HNRNPA1 HNRNPA3 HNRNPAB HNRNPD HNRNPDL HNRNPF HNRNPH1 HNRNPH2 HNRNPH3 HNRNPM HNRNPR HNRNPU HSD17B10 HSPA1B HSPA8 HSPA9 HSPD1 IGF2BP1 IGF2BP2 IGF2BP3 ILF2
ILF3 IMMT IMP3 INA IQGAP1 ISCA1 KARS1 KBTBD6 KBTBD7 KEAP1 KHSRP KRT4 KRT73 LAGE3 LETM1 LIN28B LLGL1 LONP1 LRPPRC LRRC59 LSM14B LSM2 LUC7L LUC7L2 LUC7L3
MAGEA11 MALSU1 MAP4 MARK2 MCAT MCCC2 MCU ME2 METTL16 METTL17 MICU1 MICU2 MMAB MMUT MOGS MORF4L2 MOV10 MPG MPHOSPH10 MRM1 MRM3 MRPL1 MRPL10 MRPL11 MRPL12
MRPL13 MRPL14 MRPL15 MRPL16 MRPL17 MRPL18 MRPL19 MRPL2 MRPL20 MRPL21 MRPL22 MRPL24 MRPL27 MRPL28 MRPL3 MRPL32 MRPL37 MRPL38 MRPL39 MRPL4 MRPL40 MRPL41 MRPL43 MRPL44 MRPL45
MRPL46 MRPL47 MRPL48 MRPL49 MRPL50 MRPL51 MRPL54 MRPL55 MRPL58 MRPL9 MRPS10 MRPS11 MRPS14 MRPS15 MRPS16 MRPS17 MRPS18A MRPS18B MRPS2 MRPS21 MRPS22 MRPS23 MRPS24 MRPS25 MRPS26
MRPS27 MRPS28 MRPS30 MRPS31 MRPS34 MRPS35 MRPS5 MRPS6 MRPS7 MRPS9 MRRF MTG1 MTIF2 MTM1 MTPAP MTRES1 MYBBP1A NBR1 NDUFA13 NDUFA5 NDUFA9 NDUFAF3 NDUFS1 NDUFS2 NDUFS3
NDUFS8 NDUFV1 NEFM NGRN NIPSNAP1 NIPSNAP2 NME4 NOA1 NONO NOP9 NSMAF NSUN2 NUCLEOLIN NUDT21 NUP155 NXF1 OAT OBSL1 OSBPL8 OXA1L PABPN1 PARS2 PCCB PDK3 PEG10
PES1 PGAM5 PHB1 PHB2 PI4KB PLEC PLRG1 PMPCA PMPCB PNPT1 POLDIP2 POLDIP3 POLR1C POLR2E POLR3A POLR3C POLRMT PRDX4 PRDX5 PRKCI PRORP PRPF19 PRPF31 PTBP1 PTCD1
PTCD3 PUS1 PUSL1 PYCR2 RAD54L2 RAMAC RARS2 RBFA RBM10 RBM14 RBM26 RBM39 RBMX RCC1L RNMT RPL17 RPL19 RPL22 RPL23 RPL23A RPL24 RPL26 RPL26L1 RPL27A RPL3
RPL31 RPL32 RPL35 RPL38 RPL8 RPS10 RPS11 RPS13 RPS14 RPS15A RPS18 RPS2 RPS23 RPS24 RPS25 RPS26 RPS29 RPS3 RPS3A RPS4X RPS4Y1 RPS6 RPS7 RPS8 RPS9
RPUSD2 RPUSD3 RPUSD4 RTCA RTCB RTRAF SARS2 SART1 SAV1 SDHA SF3B2 SFPQ SFXN1 SGPL1 SHMT2 SLC25A1 SLC25A10 SLC25A11 SLC25A12 SLC25A13 SLC25A18 SLC25A3 SLC25A4 SLC25A5 SLC25A6
SLIRP SNRNP200 SNRPD3 SPATS2L SQSTM1 SRP14 SRP9 SRSF1 SRSF2 SRSF3 SRSF4 SRSF5 SRSF6 SRSF7 SSB SSBP1 STAU1 STK3 STK4 STOML2 STRBP SUCLA2 SUPV3L1 SYNCRIP TARDBP
TARS2 TCEAL2 TEFM TFAM TFB1M TFB2M TFPI THNSL1 TIMM21 TJP1 TJP2 TMEM160 TMEM214 TMLHE TMX1 TOP1 TRIM56 TRMT10C TRMT2A TRMT61B TRUB2 TSLIG2 TSLIG3A TSLIG3B TSLIG3C
TUFM TWNK U2AF2 UBC UQCRC1 UQCRC2 UQCRFS1 USP10 USP39 VARS2 VDAC1 VDAC3 VIM XRCC5 XRCC6 XRN2 YARS2 YBX1 YME1L1 ZC3HAV1 ZFP91 ZNF787

Gene list: NSUN4
NOP2/Sun domain family, member 4.  (NCBI Entrez Gene Database, 387338)
Link: http://www.ncbi.nlm.nih.gov/gene/387338
